# slit diaphragm

Organism: Canis lupus familiaris
Source: Gene Ontology annotations
Aspect: cellular component
Evidence codes: IEA electronic annotation; ISS sequence or structural similarity

A specialized cell-cell junction found between the interdigitating foot processes of the glomerular epithelium (the podocytes) in the vertebrate kidney, which is adapted for facilitating glomerular filtration.

Genes annotated directly (3):
- CD2AP (CD2 associated protein): is active in, IEA
- KIRREL2 (kirre like nephrin family adhesion molecule 2): located in, IEA
- PODXL (podocalyxin like): located in, ISS

Identifier: GO:0036057
Parent terms: is a filtration diaphragm
